Organism: Homo sapiens
Source: DisGeNET, curated associations
Class: Disease or Syndrome

Associated genes (50):
- LMNA (lamin A/C): score 1.00; CTD, GENOMICS_ENGLAND, UNIPROT; 24 papers
- TMPO (thymopoietin): score 0.52; CTD, GENOMICS_ENGLAND; 1 papers
- SLC22A5 (solute carrier family 22 member 5): score 0.50; CTD, GENOMICS_ENGLAND; 2 papers
- ADRB1 (adrenoceptor beta 1): score 0.40; CTD; 1 papers
- DMD (dystrophin): score 0.40; CTD; 1 papers
- TNNT2 (troponin T2, cardiac type): score 0.40; CTD; 2 papers
- TTN (titin): score 0.40; CTD; 3 papers
- MYH7 (myosin heavy chain 7): score 0.38; CTD; 1 papers
- ACTC1 (actin alpha cardiac muscle 1): score 0.37; CTD; 0 papers
- CTNNB1 (catenin beta 1): score 0.36; CTD; 1 papers
- TNNI3 (troponin I3, cardiac type): score 0.36; CTD; 1 papers
- NPPB (natriuretic peptide B): score 0.34; CTD; 2 papers
- CD36 (CD36 molecule (CD36 blood group)): score 0.33; CTD; 1 papers
- NKX2-5 (NK2 homeobox 5): score 0.33; CTD; 1 papers
- EGFR (epidermal growth factor receptor): score 0.33; CTD; 1 papers
- MYH6 (myosin heavy chain 6): score 0.33; CTD; 1 papers
- NPPA (natriuretic peptide A): score 0.33; CTD; 2 papers
- CPT2 (carnitine palmitoyltransferase 2): score 0.32; GENOMICS_ENGLAND; 1 papers
- PSEN1 (presenilin 1): score 0.32; CTD; 1 papers
- RENBP (renin binding protein): score 0.32; CTD; 1 papers
- FAS (Fas cell surface death receptor): score 0.31; CTD; 1 papers
- HFE (homeostatic iron regulator): score 0.31; GENOMICS_ENGLAND; 1 papers
- ITGB1 (integrin subunit beta 1): score 0.31; CTD; 1 papers
- PCCB (propionyl-CoA carboxylase subunit beta): score 0.31; GENOMICS_ENGLAND; 1 papers
- PSEN2 (presenilin 2): score 0.31; CTD; 1 papers
- RAF1 (Raf-1 proto-oncogene, serine/threonine kinase): score 0.31; CTD; 1 papers
- SDHA (succinate dehydrogenase complex flavoprotein subunit A): score 0.31; CTD; 0 papers
- SOD2 (superoxide dismutase 2): score 0.31; CTD; 2 papers
- ADRB2 (adrenoceptor beta 2): score 0.30; CTD; 1 papers
- FASLG (Fas ligand): score 0.30; CTD; 1 papers
- ATM (ATM serine/threonine kinase): score 0.30; CTD; 1 papers
- CSF3 (colony stimulating factor 3): score 0.30; CTD; 1 papers
- FASN (fatty acid synthase): score 0.30; CTD; 1 papers
- GBE1 (1,4-alpha-glucan branching enzyme 1): score 0.30; GENOMICS_ENGLAND; 1 papers
- GPX1 (glutathione peroxidase 1): score 0.30; CTD; 1 papers
- NR3C2 (nuclear receptor subfamily 3 group C member 2): score 0.30; CTD; 1 papers
- MMUT (methylmalonyl-CoA mutase): score 0.30; GENOMICS_ENGLAND; 1 papers
- PCCA (propionyl-CoA carboxylase subunit alpha): score 0.30; GENOMICS_ENGLAND; 1 papers
- RAC1 (Rac family small GTPase 1): score 0.30; CTD; 1 papers
- SHBG (sex hormone binding globulin): score 0.30; CTD; 1 papers
- TCF7L2 (transcription factor 7 like 2): score 0.30; CTD; 1 papers
- UCP1 (uncoupling protein 1): score 0.30; CTD; 1 papers
- ALMS1 (ALMS1 centrosome and basal body associated protein): score 0.30; CTD; 1 papers
- AXIN2 (axin 2): score 0.30; CTD; 1 papers
- MMACHC (metabolism of cobalamin associated C): score 0.30; GENOMICS_ENGLAND; 1 papers
- WDR12 (WD repeat domain 12): score 0.30; CTD; 1 papers
- PNPLA2 (patatin like domain 2, triacylglycerol lipase): score 0.30; GENOMICS_ENGLAND; 0 papers
- CSRNP1 (cysteine and serine rich nuclear protein 1): score 0.30; CTD; 1 papers
- ABRA (actin binding Rho activating protein): score 0.30; CTD; 1 papers
- SIK1 (salt inducible kinase 1): score 0.30; CTD; 1 papers

Disease: Cardiomyopathy, Familial Idiopathic
UMLS: C1449563
